Organism: Mus musculus
Source: MSigDB 2026.2.Mm, GO biological process

Members (111):
Abca2, Abcc1, Acer1, Acer2, Acer3, Adcyap1r1, Agk, Akr1b1, Akr1b10, Akr1b8, Angptl3, Arrb1, Asah1, Asah2, Avpr1b, Cd244a, Coq2, Coq3, Cyp24a1, Cyp27a1, Cyp27b1, Cyp2r1, Cyp3a13, Degs2, Dhfr,
Dysf, Ephx1, Fabp1, Fkrp, Galk1, Galr2, Gba1, Gch1, Gk, Gk2, Gk5, Gm6993, Got1, Gpd2, Gper1, Grk2, Grk3, Impa1, Impa2, Inpp5a, Inppl1, Ip6k1, Ip6k2, Ip6k3, Ipmk,
Ippk, Isyna1, Itpk1, Itpka, Itpkb, Itpkc, Lep, Lhcgr, Mas1, Mecp2, Miox, Myh9, Myof, Naaa, Ntsr1, Nudt10, Nudt11, Nudt3, Nudt4, P2ry1, P2ry6, Pcbd1, Pcbd2, Pck1, Pgp,
Plcb1, Plcb3, Plcd1, Plcg1, Plcg2, Plek, Plpp1, Plpp2, Plpp3, Pou1f1, Ppip5k1, Ppip5k2, Prkg1, Ptafr, Pten, Pth, Pth1r, Pts, Qdpr, Scp2, Sgpp1, Sgpp2, Slc5a3, Snca, Sord,
Sphk1, Sphk2, Spr, Sptlc1, Sptlc2, Sptlc3, Sptssa, Sptssb, Synj1, Synj2, Tkfc

Gene set: GOBP_POLYOL_METABOLIC_PROCESS
polyol metabolic process
Exact source: GO:0019751
